Organism: Homo sapiens
Source: Human Protein Atlas

Genes (4):
- MT-ND1 (mitochondrially encoded NADH dehydrogenase 1)
- MT-ND6 (mitochondrially encoded NADH dehydrogenase 6)
- MT-ND4 (mitochondrially encoded NADH dehydrogenase 4)
- MT-ND5 (mitochondrially encoded NADH dehydrogenase 5)

Gene class: MELAS syndrome
